Organism: Mus musculus (genes given as human orthologs)
Source: Harmonizome dataset MPO Gene-Phenotype Associations
Set type: phenotype
Association: gene-phenotype associations from phenotyping studies of knockout mice
Measurement: association by various assays depending on phenotype

Genes (44):
ABL1, AIRE, APEX2, BCL2, BRAF, CACNA1A, CD2AP, CDK6, CTSV, CYCS, DAB1, DHRS7B, EEF1A2, FAS, FEN1, FGF23, FZD9, GIMAP1-GIMAP5, GLRA1, GNAS, HR, HYDIN, KITLG, KL, LCK,
LMNA, NFKB2, NFKBIA, PARL, PTPN2, RELB, RORA, RRM2B, SOCS1, STK36, STUB1, TCIRG1, TDP2, TOMM5, TPP2, TRAF2, TRAF6, TWIST2, TWSG1

Set: thymus atrophy
acquired diminution of the size of the thymus associated with wasting as from death and reabsorbtion of cells, diminished cellular proliferation, decreased cellular volume, pressure, ischemia, malnutrition, reduced function or malfunction, or hormonal changes (Mammalian Phenotype Ontology, MP_0003644)
Link: http://www.informatics.jax.org/searches/Phat.cgi?id=MP:0003644
